retrograde protein transport, ER to cytosol
Schizosaccharomyces pombe, Gene Ontology annotations

The directed movement of unfolded or misfolded proteins from the endoplasmic reticulum to the cytosol through the translocon.

Identifier: GO:0030970
Synonyms: protein dislocation from ER; protein retrotranslocation, ER to cytosol; retrograde protein transport, endoplasmic reticulum to cytosol
Parent terms: is a protein transport; part of ERAD pathway
Aspect: biological process
Evidence codes: IBA biological aspect of ancestor

Genes annotated directly (2):
- cdc48 (AAA family ATPase CDC48): involved in, IBA
- SPOM_SPAC9E9.04 (bcap family protein): involved in, IBA
